Organism: Homo sapiens
Source: miEAA, miRWalk GO mature

microRNAs (43):
hsa-mir-106a, hsa-miR-1-3p, hsa-miR-193b-3p, hsa-miR-222-3p, hsa-miR-17-5p, hsa-miR-216a-5p, hsa-miR-221-3p, hsa-miR-20a-5p, hsa-miR-23b-3p, hsa-miR-18a-5p, hsa-miR-29b-3p, hsa-miR-877-3p, hsa-miR-19a-3p, hsa-miR-21-5p, hsa-miR-23a-3p, hsa-miR-200c-3p, hsa-miR-107, hsa-miR-519c-3p, hsa-miR-494-3p, hsa-miR-99a-5p, hsa-miR-124-3p, hsa-mir-106b, hsa-miR-100-5p, hsa-miR-519d-3p, hsa-miR-214-3p,
hsa-miR-106b-5p, hsa-miR-335-5p, hsa-miR-144-3p, hsa-miR-1296-5p, hsa-miR-155-5p, hsa-miR-22-3p, hsa-miR-217-5p, hsa-miR-519a-3p, hsa-miR-19b-3p, hsa-miR-93-5p, hsa-miR-181b-5p, hsa-miR-103a-3p, hsa-miR-29a-3p, hsa-miR-26b-5p, hsa-miR-17-3p, hsa-miR-92a-3p, hsa-miR-26a-5p, hsa-miR-141-3p

microRNA set: GO2000134 negative regulation of g1 s transition of mitotic cell cycle
